Organism: Homo sapiens
Source: miEAA, GO Annotations indirect mature

microRNAs (14):
hsa-miR-105-5p, hsa-miR-372-5p, hsa-miR-4469, hsa-miR-4661-3p, hsa-miR-513b-3p, hsa-miR-5193, hsa-miR-660-3p, hsa-miR-6749-3p, hsa-miR-6791-3p, hsa-miR-6829-3p, hsa-miR-6847-5p, hsa-miR-6849-3p, hsa-miR-7853-5p, hsa-miR-7977

microRNA set: cuticle development (GO:0042335)
